Organism: Homo sapiens
Source: Enrichr library GeDiPNet 2023
Set type: genes associated with a disease
Resource: http://gedipnet.bicnirrh.res.in/

Genes (27):
FBXO7 EEF1A2 ATXN3 ATP13A2 COL6A1 ARNT2 MNX1 COG5 EBF3 FARS2 VPS11 GBE1 PEX3 ELOVL1 SNCA TBCD EHMT1 CHRM2 WFS1 COG7 ALG1 MTFMT ACER3 FA2H CISD2
GJA1 VANGL1

Gene list: Neurogenic Urinary Bladder
